# error-free translesion synthesis

Organism: Escherichia coli K-12
Source: Gene Ontology annotations
Aspect: biological process
Evidence codes: IBA biological aspect of ancestor; IDA direct assay; IMP mutant phenotype

The conversion of DNA-damage induced single-stranded gaps into large molecular weight DNA after replication by using a specialized DNA polymerase or replication complex to insert a defined nucleotide across the lesion. This process does not remove the replication-blocking lesions but does not causes an increase in the endogenous mutation level. For S. cerevisiae, RAD30 encodes DNA polymerase eta, which incorporates two adenines. When incorporated across a thymine-thymine dimer, it does not increase the endogenous mutation level.

Genes annotated directly (2):
- dinB (DNA polymerase IV): involved in, IMP PMID:11080171; IDA PMID:16407906
- apaG (DUF525 domain-containing protein ApaG): involved in, IBA

Identifier: GO:0070987
Parent terms: is a translesion synthesis
